chemical compound accumulation: increased (L-proline)
Saccharomyces cerevisiae S288C, Saccharomyces Genome Database phenotype annotations

Parent terms: is a chemical compound accumulation: increased

Genes whose perturbation gives this phenotype (1):
- PRO1 (glutamate 5-kinase): activation, classical genetics, increased resistance relative to wt; a high concentration of AZC was used as the parent strain conta PMID:12513997; activation, heterozygous diploid, increased resistance relative to wt; a high concentration of AZC was used as the parent strain conta PMID:12513997; activation, classical genetics PMID:17449694
